# SUMO ligase complex

Organism: Homo sapiens
Source: Harmonizome dataset GO Cellular Component Annotations 2023
Set type: cellular component
Association: gene-cellular component associations from curated gene annotations
Measurement: association by literature curation

Genes (13):
- EID3 (EP300 interacting inhibitor of differentiation 3)
- NSMCE1 (NSE1 component of SMC5/6 complex)
- NSMCE2 (NSE2 SUMO ligase component of SMC5/6 complex)
- NSMCE3 (NSE3 component of SMC5/6 complex)
- NSMCE4A (NSE4A component of SMC5/6 complex)
- RANBP2 (RAN binding protein 2)
- RANGAP1 (Ran GTPase activating protein 1)
- SLF1 (SMC5/6 complex localization factor 1)
- SLF2 (SMC5/6 complex localization factor 2)
- SMC5 (structural maintenance of chromosomes 5)
- SMC6 (structural maintenance of chromosomes 6)
- SUMO4 (small ubiquitin like modifier 4)
- UBE2I (ubiquitin conjugating enzyme E2 I)

Link: http://amigo.geneontology.org/amigo/term/GO:0106068
